# negative regulation of cell-cell adhesion mediated by cadherin

Organism: Macaca mulatta
Source: Gene Ontology annotations
Aspect: biological process
Evidence codes: IEA electronic annotation

Any process that stops, prevents, or reduces the frequency, rate or extent of cell-cell adhesion mediated by cadherin.

Genes annotated directly: involved in, IEA (8):
- NOTCH1 (notch receptor 1)
- BMP6 (bone morphogenetic protein 6)
- RGCC (regulator of cell cycle)
- EPCAM (epithelial cell adhesion molecule)
- MAD2L2 (mitotic arrest deficient 2 like 2)
- NOTCH4 (notch receptor 4)
- TGFB1 (transforming growth factor beta 1)
- VEGFA (vascular endothelial growth factor A)

Identifier: GO:2000048
Parent terms: is a negative regulation of cell-cell adhesion; is a regulation of cell-cell adhesion mediated by cadherin
Regulates: negatively regulates cell-cell adhesion mediated by cadherin
